# aldehyde catabolic process

Organism: Mus musculus
Source: Gene Ontology annotations
Aspect: biological process
Evidence codes: IBA biological aspect of ancestor; IDA direct assay; IEA electronic annotation; ISO sequence orthology; ISS sequence or structural similarity

The chemical reactions and pathways resulting in the breakdown of aldehydes, any organic compound with the formula R-CH=O.

Genes annotated directly (3):
- Akr1a1 (aldo-keto reductase family 1, member A1): acts upstream of or within, IDA PMID:15769935 | involved in, IEA
- Aldh2 (aldehyde dehydrogenase 2, mitochondrial): involved in, ISS; IBA; IEA; ISO
- Aldh3b1 (aldehyde dehydrogenase 3 family, member B1): acts upstream of or within, ISO

Genes annotated directly: involved in, IBA (5):
- Aldh1a2 (aldehyde dehydrogenase family 1, subfamily A2)
- Aldh1a7 (aldehyde dehydrogenase family 1, subfamily A7)
- Aldh1b1 (aldehyde dehydrogenase 1 family, member B1)
- Aldh1a3 (aldehyde dehydrogenase family 1, subfamily A3)
- Aldh1a1 (aldehyde dehydrogenase family 1, subfamily A1)

Further genes annotated to more specific terms (13):
- Adh4 (alcohol dehydrogenase 4 (class II), pi polypeptide)
- Adh5 (alcohol dehydrogenase 5 (class III), chi polypeptide)
- Agxt (alanine-glyoxylate aminotransferase)
- Agxt2 (alanine-glyoxylate aminotransferase 2)
- Esd (esterase D/formylglutathione hydrolase)
- Gatd1 (glutamine amidotransferase like class 1 domain containing 1)
- Glo1 (glyoxalase 1)
- Hagh (hydroxyacyl glutathione hydrolase)
- Haghl (hydroxyacylglutathione hydrolase-like)
- Hoga1 (4-hydroxy-2-oxoglutarate aldolase 1)
- Park7 (Parkinson disease (autosomal recessive, early onset) 7)
- Pdxp (pyridoxal (pyridoxine, vitamin B6) phosphatase)
- Pnkd (paroxysmal nonkinesiogenic dyskinesia)

Identifier: GO:0046185
Synonyms: aldehyde breakdown; aldehyde catabolism; aldehyde degradation
Parent terms: is a aldehyde metabolic process; is a catabolic process
Child terms with annotated genes: glyoxylate catabolic process (3); pyridoxal 5'-phosphate catabolic process (1); formaldehyde catabolic process (3); methylglyoxal catabolic process (6); glyoxal catabolic process (1)
